Set: cadps2
Species: Homo sapiens
Database: Harmonizome dataset GeneRIF Biological Term Annotations
Description: Ca++-dependent secretion activator 2. This gene encodes a member of the calcium-dependent activator of secretion (CAPS) protein family, which are calcium binding proteins that regulate the exocytosis of synaptic and dense-core vesicles in neurons and neuroendocrine cells. Mutations in this gene may contribute to autism susceptibility. Multiple transcript variants encoding different isoforms have been found for this gene. [provided by RefSeq, Nov 2009] (NCBI Entrez Gene Database, 93664)
Set type: biological term
Association: gene-biological term associations from literature-supported statements describing functions of genes
Measurement: association by literature curation

Genes (2):
LRRK2 CADPS2
